Gene set: EMC-BAC-2
Species: Homo sapiens
Database: Harmonizome dataset COSMIC Cell Line Gene CNV Profiles
Description: cell line derived from -666 (Catalogue of Somatic Mutations In Cancer)
Set type: cell line
Association: gene-cell line associations by copy number variation of gene across cell lines
Measurement: copy number variation by microarray

Low copy number (5):
- LINC00648 (long independently transcribed non-coding RNA 648)
- MIR876 (microRNA 876)
- MIR873 (microRNA 873)
- IZUMO3 (IZUMO family member 3)
- ELAVL2 (ELAV like RNA binding protein 2)
